Organism: Homo sapiens
Source: Enrichr library Virus-Host PPI P-HIPSTer 2020
Set type: human proteins that interact, or are predicted to interact, with a virus or viral protein
Resource: http://phipster.org/

Genes (94):
CFHR5, CD8A, CFH, CSMD2, KIR3DS1, CFB, HP, TRIM28, SUMO2, LILRB2, FBLN7, FLNA, CD55, EZR, YWHAG, F2, TARS1, CSMD1, EIF2A, CMAS, SEZ6L2, EGFR, ICAM4, SQSTM1, SUMO1,
YWHAE, ATM, APP, XPO1, CD46, LILRB1, RB1CC1, ELAVL1, FN1, YWHAB, TERF1, TRIB3, CUL1, ATP1B1, STAT3, C4BPA, ICAM2, SMURF1, SELE, BRCA1, SIRT1, VCAM1, ICAM1, STAT1, ARHGEF4,
ICAM5, VARS1, CDK2, CUL4B, YWHAZ, TERF2, ITGA4, SELP, GSK3B, ESR1, SELL, CBX5, CSNK2A1, MSN, PFAS, BAG3, YWHAQ, SRC, TTN, C6, AP2A1, UBD, SOS2, B2M, C2,
CSMD3, CFHR2, SFN, SVEP1, RAD23B, VCP, CFHR4, YWHAH, CTNNB1, NPM1, GABBR1, PKM, HSPA4, GRB2, PAICS, TP53, EP300, UBC, NMT1

Gene set: Human enterovirus Hangzhou13-02 full_polyprotein 1..2214
